autosomal recessive progressive external ophthalmoplegia with mitochondrial DNA deletions 6
Danio rerio, Alliance of Genome Resources disease annotations

A chronic progressive external ophthalmoplegia characterized by ptosis and ophthalmoplegia as well as other clinical manifestations and multiple mtDNA deletions in muscle that has material basis in homozygous mutation in the RRM1 gene on chromosome 11p15.

Identifier: DOID:0070759
Synonyms: PEOB6; RRM1-related disorder
Parent terms: is a Progressive External Ophthalmoplegia with Mitochondrial DNA Deletions, Autosomal Recessive
Evidence codes: IEA electronic annotation

Associated genes (1):
- rrm1 (ribonucleotide reductase M1 polypeptide): implicated via orthology, IEA based on RRM1 (Hsa)
